Organism: Mus musculus
Source: CellMarker 2.0
Tissue: Lung
Condition: Lung Adenocarcinoma

Marker genes (2):
- Aqp5 (aquaporin 5): experiment (PMID 32891189)
- Pdpn (podoplanin): experiment (PMID 32891189)

Cell type: Alveolar pneumocyte Type I, Lung, Lung Adenocarcinoma
Papers: Organoids Model Transcriptional Hallmarks of Oncogenic KRAS Activation in Lung Epithelial Progenitor Cells. Cell stem cell 2020 (PMID 32891189)
